Regulatory T (Treg) cell, Spleen, Undefined
Mus musculus, CellMarker 2.0

Papers: RNA m6A methylation orchestrates cancer growth and metastasis via macrophage reprogramming. Nature communications 2021 (PMID 33654093)
Tissue: Spleen
Condition: Undefined

Marker genes (3):
- Cd4 (CD4 antigen): experiment (PMID 33654093)
- Foxp3 (forkhead box P3): experiment (PMID 33654093)
- Il2ra (interleukin 2 receptor, alpha chain): reported as CD25; experiment (PMID 33654093)
